GO term: amylin receptor signaling pathway
Species: Canis lupus familiaris
Database: Gene Ontology annotations
Description: A G protein-coupled receptor signaling pathway initiated by amylin binding to its receptor on the surface of a target cell, and ending with the regulation of a downstream cellular process.
Identifier: GO:0097647
Synonyms: amilyn receptor signalling pathway
Parent terms: is a calcitonin family receptor signaling pathway
Child terms with annotated genes: amylin receptor 1 signaling pathway (3); amylin receptor 2 signaling pathway (2); amylin receptor 3 signaling pathway (2)
Aspect: biological process
Evidence codes: IEA electronic annotation; ISS sequence or structural similarity

Genes annotated directly (3):
- CALCR (calcitonin receptor): involved in, IEA
- IAPP (islet amyloid polypeptide): involved in, ISS; IEA
- RAMP1 (receptor activity modifying protein 1): involved in, IEA
